Organism: Homo sapiens
Source: MSigDB 2026.2.Hs, GO molecular function

Members (195):
CYP2S1 ACMSD LTC4S HADHA ENOSF1 GGCT DDT PCBD2 HAL POLL CA5A CDYL ME3 HTD2 TGDS PCK1 CA9 NEIL3 HACD1 HADHB CA13 NTHL1 SCLY TKFC SHMT2
HMGB1 ECHS1 TPI1 ECHDC2 HMGA2 TYW1 XRCC6 URAD CSAD MGST2 HACD3 MVD POLQ GSTM4 POLB CTH ETNPPL HOGA1 GATD1 DERA CENPVL1 CYP1B1 HDC ADCY3 ECHDC3
SGPL1 ALDOB GAD2 GADL1 CA10 CA3 AUH ENO3 HMCES BCKDHA RPS3 AZIN2 UROC1 PCK2 CA8 ALDOC ALOX15 TYW1B ACO1 HCCS ACO2 AMD1 CA2 UROD SHMT1
NPL AZIN1 ALKBH1 PAICS RNASE8 TSEN34 ACOD1 GUCY1A1 GLDC RNASE1 ENO1 L3HYPDH GGCX ALAD CHAC2 HSD17B4 DDC PTGES2 KYAT3 PTGIS ADCY7 CA5B POLG HACL1 HMGCL
PDXDC2P-NPIPB14P ADCY8 GUCY2D ADCY9 ASL NPR2 ME1 HACD4 FECH CHAC1 HACD2 CA4 DCPH1 CA11 ADCY5 GLO1 FH CENPVL2 ME2 COQ4 ENO4 GGACT CD38 PDXDC1 DGLUCY
TBXAS1 NEIL2 GUCY1B1 PARK7 MOCOS PAM CA5BP1 APIP SRR XRCC5 PISD CENPV ADCY2 CA7 GOT1 NPR1 MOCS1 RNASE2 CENPVL3 IREB2 KYAT1 FAHD1 OGG1 CYP1A1 PPCDC
CA6 GUCY2F OGDH RNASET2 ECHDC1 CA14 CA12 GMDS ALDOA FASN GUCY2C CLYBL HMGCLL1 GAD1 SDSL ADCY6 FTCD UROS ADCY4 UXS1 ALOXE3 CA1 PCBD1 MLYCD UMPS
GUCY1A2 PTS ADSL NEIL1 ADCY10 CBS ALOX5AP ADCY1 MGST3 NAXD RNASE4 TSEN2 EHHADH BKGD SDS CYP1A2 ENSG00000274276 ENO2 ODC1 HMGA1

Gene set: GOMF_LYASE_ACTIVITY
lyase activity
Exact source: GO:0016829
